GO term: aldehyde dehydrogenase (NADP+) activity
Species: Canis lupus familiaris
Database: Gene Ontology annotations
Description: Catalysis of the reaction: an aldehyde + NADP+ + H2O = an acid + NADPH + H+.
Identifier: GO:0033721
Parent terms: is a aldehyde dehydrogenase [NAD(P)+] activity
Aspect: molecular function
Evidence codes: IEA electronic annotation

Genes annotated directly (1):
- RDH11 (retinol dehydrogenase 11): enables, IEA
